Organism: Homo sapiens
Source: Enrichr library Rare Diseases AutoRIF Gene Lists
Set type: genes associated with a disease
Resource: https://amp.pharm.mssm.edu/geneshot/

Genes (17):
- ABCB11 (ATP binding cassette subfamily B member 11)
- ABCB4 (ATP binding cassette subfamily B member 4)
- ABCC2 (ATP binding cassette subfamily C member 2)
- APOE (apolipoprotein E)
- ATP8B1 (ATPase phospholipid transporting 8B1)
- CDC50A (cell division cycle 50 P4-ATPase accessory subunit A)
- CDC50B (cell division cycle 50 P4-ATPase accessory subunit B)
- CFTR (CF transmembrane conductance regulator)
- ITCH (itchy E3 ubiquitin protein ligase)
- JAG1 (jagged canonical Notch ligand 1)
- LCAT (lecithin-cholesterol acyltransferase)
- MARS1 (methionyl-tRNA synthetase 1)
- PGP (phosphoglycolate phosphatase)
- PIP (prolactin induced protein)
- PLD1 (phospholipase D1)
- PLD2 (phospholipase D2)
- SLC10A2 (solute carrier family 10 member 2)

Set: Benign recurrent intrahepatic cholestasis 2
